# chondrocyte morphogenesis

Organism: Danio rerio
Source: FishEnrichr library Phenotype GeneRIF Predicted zscore
Set type: genes predicted for the term from their co-expression with genes already linked to it

Genes (74):
- ackr3b (atypical chemokine receptor 3b)
- ajuba (ajuba LIM protein)
- akt2 (AKT serine/threonine kinase 2)
- amotl2a (angiomotin like 2a)
- aqp3a (aquaporin 3a)
- bmp2a (bone morphogenetic protein 2a)
- boc (BOC cell adhesion associated, oncogene regulated)
- cav1 (caveolin 1)
- cd2ap (CD2 associated protein)
- cdon (cell adhesion associated, oncogene regulated)
- cemip2 (cell migration inducing hyaluronidase 2)
- cfl1l (cofilin 1 (non-muscle), like)
- cnn2 (calponin 2)
- col18a1a (collagen type XVIII alpha 1 chain a)
- col1a1b (collagen, type I, alpha 1b)
- col4a5 (collagen type IV alpha 5 chain)
- creb3l2 (cAMP responsive element binding protein 3 like 2)
- cxcl12b (C-X-C motif chemokine ligand 12b)
- cyp26b1 (cytochrome P450 family 26 subfamily B member 1)
- dlc (deltaC)
- dlx3b (distal-less homeobox 3b)
- dusp6 (dual specificity phosphatase 6)
- enc3 (ectodermal-neural cortex 3)
- ephb4b (eph receptor B4b)
- erbb2 (erb-b2 receptor tyrosine kinase 2)
- fbn3 (fibrillin 3)
- fgfr1a (fibroblast growth factor receptor 1a)
- fgfr2 (fibroblast growth factor receptor 2)
- foxc1b (forkhead box C1b)
- frem1b (Fras1 related extracellular matrix 1b)
- fzd2 (frizzled class receptor 2)
- fzd7a (frizzled class receptor 7a)
- fzd7b (frizzled class receptor 7b)
- gli2a (GLI family zinc finger 2a)
- gli2b (GLI family zinc finger 2b)
- gpc4 (glypican 4)
- grhl1 (grainyhead like transcription factor 1)
- hoxc9a (homeobox C9a)
- id1 (inhibitor of DNA binding 1, HLH protein)
- ism1 (isthmin 1)
- itgav (integrin subunit alpha V)
- jupa (junction plakoglobin a)
- krt8 (keratin 8)
- lamb1a (laminin subunit beta 1a)
- lum (lumican)
- mmp14a (matrix metallopeptidase 14a (membrane-inserted))
- mmp2 (matrix metallopeptidase 2)
- myh9a (myosin, heavy chain 9a, non-muscle)
- net1 (neuroepithelial cell transforming 1)
- notch3 (notch receptor 3)
- nrarpa (NOTCH regulated ankyrin repeat protein a)
- pard6gb (par-6 family cell polarity regulator gamma b)
- pax9 (paired box 9)
- plod1a (procollagen-lysine, 2-oxoglutarate 5-dioxygenase 1a)
- ptch2 (patched 2)
- rab11a (RAB11a, member RAS oncogene family)
- rpl5a (ribosomal protein L5a)
- sdc2 (syndecan 2)
- serpinh1b (serpin peptidase inhibitor, clade H (heat shock protein 47), member 1b)
- sfrp1a (secreted frizzled-related protein 1a)
- shhb (sonic hedgehog signaling molecule b)
- slit3 (slit homolog 3 (Drosophila))
- smad1 (SMAD family member 1)
- smo (smoothened, frizzled class receptor)
- sparc (secreted protein, acidic, cysteine-rich (osteonectin))
- sulf1 (sulfatase 1)
- tgfb3 (transforming growth factor, beta 3)
- tp63 (tumor protein p63)
- vclb (vinculin b)
- wls (Wnt ligand secretion mediator)
- wnt5b (wingless-type MMTV integration site family, member 5b)
- yap1 (Yes1 associated transcriptional regulator)
- ybx1 (Y box binding protein 1)
- znf503 (zinc finger protein 503)
